# cerebellum structural organization

Organism: Homo sapiens
Source: Harmonizome dataset GO Biological Process Annotations 2015
Set type: biological process

The process that contributes to the act of creating the structural organization of the cerebellum. This process pertains to the physical shaping of a rudimentary structure. The cerebellum is the portion of the brain in the back of the head between the cerebrum and the pons. The cerebellum controls balance for walking and standing, modulates the force and range of movement and is involved in the learning of motor skills. (Gene Ontology, GO_0021589)

Genes (2):
- HSPA5 (heat shock protein family A (Hsp70) member 5)
- DAB1 (DAB adaptor protein 1)

Link: http://amigo.geneontology.org/amigo/term/GO:0021589
